HEATR6 (Homo sapiens): relations recorded in curated interaction databases

HEATR6 interacts with ACR (BIND) [PMID 16009131]; ADAM7 (BioGRID) [PMID 33961781]; AIFM1 (BioGRID) [PMID 33961781]; AP1B1 (BIND) [PMID 16009131]; ASCC2 (BIND) [PMID 16009131]; ASPH (BioGRID) [PMID 33961781]; ATP5PO (BIND) [PMID 16009131]; BAGE3 (BIND) [PMID 16009131]; BID (BIND) [PMID 16009131]; BIK (BIND) [PMID 16009131]; BRWD1 (BIND) [PMID 16009131]; BSG (IntAct/BioGRID) [PMID 26186194, 28514442, 33961781]; CAPZB (BioGRID) [PMID 35831314]; CCNF (BioGRID) [PMID 36114006]; CCT4 (BioGRID) [PMID 35831314]; CD244 (IntAct/BioGRID) [PMID 26186194, 28514442]; CD3D (BioGRID) [PMID 33961781]; CD79B (IntAct/BioGRID) [PMID 28514442, 33961781]; CELSR1 (BIND) [PMID 16009131]; CFAP298 (BIND) [PMID 16009131]; CHEK2 (IntAct/BioGRID) [PMID 34591612]; CLEC2D (BioGRID) [PMID 33961781]; CLUAP1 (BioGRID) [PMID 29615496]; COQ8A (IntAct/BioGRID) [PMID 32707033]; CRYZL1 (BIND) [PMID 16009131].
HEATR6 interacts with CSNK1E (BIND) [PMID 16009131]; CST8 (BioGRID) [PMID 33961781]; CTDP1 (IntAct/BioGRID) [PMID 31240132]; CTDSP1 (BioGRID) [PMID 26186194, 33961781]; CTSC (BioGRID) [PMID 35831314]; CUL3 (BioGRID) [PMID 35563538]; CYB5R3 (BIND) [PMID 16009131]; DEPDC5 (BIND) [PMID 16009131]; DMC1 (BIND) [PMID 16009131]; DNAJC28 (BIND) [PMID 16009131]; DSCAM (BIND) [PMID 16009131]; DYNC1H1 (BioGRID) [PMID 35831314]; DYNC1LI1 (BioGRID) [PMID 35831314]; EIF4B (BioGRID) [PMID 35831314]; EIF4ENIF1 (BIND) [PMID 16009131]; EP300 (BIND) [PMID 16009131]; ESR1 (BIND) [PMID 9774463]; EVA1C (BIND) [PMID 16009131]; FAM174A (BioGRID) [PMID 33961781]; FBXO7 (BIND) [PMID 16009131]; FIS1 (BioGRID) [PMID 33961781]; GAL3ST1 (BIND) [PMID 16009131]; GART (BIND) [PMID 16009131]; GAS8 (BioGRID) [PMID 26344197]; GEMIN5 (BioGRID) [PMID 35831314].
HEATR6 interacts with GET1 (BIND) [PMID 16009131]; GLMP (IntAct/BioGRID) [PMID 28514442, 33961781]; GPR182 (BioGRID) [PMID 33961781]; GPS1 (BIND) [PMID 16009131]; GSPT1 (BioGRID) [PMID 35831314]; GYPA (BioGRID) [PMID 33961781]; GZMH (BioGRID) [PMID 33961781]; HAX1 (BioGRID) [PMID 33961781]; HLA-B (IntAct/BioGRID) [PMID 26186194, 28514442, 33961781]; HLA-C (BioGRID) [PMID 33961781]; HLA-DQB1 (BioGRID) [PMID 33961781]; HMGN1 (BIND) [PMID 16009131]; HMOX1 (BIND) [PMID 16009131]; HOXB1 (BioGRID) [PMID 33961781]; HRAS (IntAct/BioGRID) [PMID 34591612]; HSPA1A (BioGRID) [PMID 32687490]; HSPA1B (BioGRID) [PMID 32687490]; HSPA7 (BioGRID) [PMID 32687490]; HUNK (IntAct) [PMID 35914814]; ICAM1 (IntAct/BioGRID) [PMID 28514442, 33961781]; IFNAR1 (BIND) [PMID 16009131]; IFNGR2 (BIND) [PMID 16009131]; IGHM (BioGRID) [PMID 33961781]; IL10RB (BIND) [PMID 16009131]; IMPDH2 (BioGRID) [PMID 35831314].
HEATR6 interacts with IPO5 (BioGRID) [PMID 35831314]; IQCF1 (IntAct/BioGRID) [PMID 28514442]; ITSN1 (BIND) [PMID 16009131]; KCNJ15 (BIND) [PMID 16009131]; KIF5B (BioGRID) [PMID 35831314]; KLC1 (BioGRID) [PMID 35831314]; KLK8 (BioGRID) [PMID 33961781]; KLRB1 (BioGRID) [PMID 33961781]; KLRC1 (BioGRID) [PMID 33961781]; KLRD1 (BioGRID) [PMID 33961781]; KRTAP6-3 (BIND) [PMID 16009131]; LAGE3 (BioGRID) [PMID 33961781]; LCA5L (BIND) [PMID 16009131]; LIMK1 (IntAct/BioGRID) [PMID 32707033]; LINC00479 (BIND) [PMID 16009131]; LRRC25 (BioGRID) [PMID 33961781]; LRRC31 (BioGRID) [PMID 33005030]; LRRN4CL (BioGRID) [PMID 33961781]; LTA (BioGRID) [PMID 33961781]; MAP2K2 (BioGRID) [PMID 33961781]; MCM3 (BioGRID) [PMID 35831314]; MGARP (BioGRID) [PMID 33961781]; MIS18A (BIND) [PMID 16009131]; MKI67 (IntAct/BioGRID) [PMID 26949251]; MORC2 (BIND) [PMID 16009131].
HEATR6 interacts with NCAM2 (BIND) [PMID 16009131]; NME3 (BioGRID) [PMID 33961781]; NPTN (BioGRID) [PMID 33961781]; NRIP1 (BIND) [PMID 16009131]; NTRK1 (BioGRID) [PMID 25921289]; NTRK3 (IntAct/BioGRID) [PMID 28514442]; NUP188 (BioGRID) [PMID 35831314]; OBSCN (BioGRID) [PMID 33961781]; OGA (BioGRID) [PMID 35831314]; OPALIN (BioGRID) [PMID 33961781]; PAXBP1 (BIND) [PMID 16009131]; PDCD1 (IntAct/BioGRID) [PMID 28514442]; PDHB (BioGRID) [PMID 35831314]; PISD (BIND) [PMID 16009131]; PLA2G10 (BioGRID) [PMID 33961781]; PLEKHA4 (BioGRID) [PMID 31091453]; PPARA (BIND) [PMID 16009131]; PPIH (BioGRID) [PMID 35831314]; PPP1CB (BioGRID) [PMID 35831314]; PRKAB1 (IntAct/BioGRID) [PMID 28514442, 33961781]; PSMG1 (BIND) [PMID 16009131]; PTGES2 (BioGRID) [PMID 33961781]; RAD50 (BioGRID) [PMID 35831314]; RAMP3 (BioGRID) [PMID 33961781]; RBM15 (BioGRID) [PMID 26344197].
HEATR6 interacts with RPP30 (BioGRID) [PMID 26344197]; RPS20 (BioGRID) [PMID 35831314]; RPS27 (BioGRID) [PMID 33961781]; SDC2 (IntAct/BioGRID) [PMID 28514442, 33961781]; SFI1 (BIND) [PMID 16009131]; SLAMF1 (BioGRID) [PMID 26186194, 33961781]; SLC37A1 (BIND) [PMID 16009131]; SMAD4 (BioGRID) [PMID 31932471]; SMS (BioGRID) [PMID 35831314]; SNAP29 (BIND) [PMID 16009131]; SNX21 (IntAct/BioGRID) [PMID 28514442, 33961781]; SOD1 (BIND) [PMID 16009131]; SPACA1 (IntAct/BioGRID) [PMID 26186194, 28514442]; SRSF3 (BioGRID) [PMID 35831314]; SSR2 (BioGRID) [PMID 33961781]; STK16 (BioGRID) [PMID 33961781]; SUSD2 (BIND) [PMID 16009131]; SYNJ1 (BIND) [PMID 16009131]; TACSTD2 (BioGRID) [PMID 33961781]; TFF1 (BIND) [PMID 16009131]; TIMP3 (BIND) [PMID 16009131]; TMEM50B (BIND) [PMID 16009131]; TMEM9 (BioGRID) [PMID 33961781]; TNFRSF1B (IntAct) [PMID 14743216]; TOM1 (BIND) [PMID 16009131].
HEATR6 interacts with TRIM28 (BioGRID) [PMID 35831314]; TRIM67 (BioGRID) [PMID 36215168]; TSN (BioGRID) [PMID 35831314]; TSPO (BIND) [PMID 16009131]; TYROBP (BioGRID) [PMID 33961781]; UPK2 (BioGRID) [PMID 33961781]; URB1 (BIND) [PMID 16009131]; URB1-AS1 (BIND) [PMID 16009131]; VAPB (BioGRID) [PMID 33961781]; VSIG4 (BioGRID) [PMID 33961781]; WDR44 (BioGRID) [PMID 35831314]; XBP1 (BIND) [PMID 16009131]; XRCC6 (BIND) [PMID 16009131]; YWHAH (BIND) [PMID 16009131].